# cardiac muscle tissue morphogenesis

Organism: Homo sapiens
Source: Harmonizome dataset GO Biological Process Annotations 2025
Set type: biological process
Association: gene-biological process associations from curated gene annotations
Measurement: association by literature curation

The process in which the anatomical structures of cardiac muscle tissue are generated and organized. (Gene Ontology, GO_0055008)

Genes (31):
- ANKRD1 (ankyrin repeat domain 1)
- SMAD7 (SMAD family member 7)
- TNNT2 (troponin T2, cardiac type)
- ENG (endoglin)
- TGFB1 (transforming growth factor beta 1)
- NOG (noggin)
- HAND1 (heart and neural crest derivatives expressed 1)
- TNNI3 (troponin I3, cardiac type)
- FKBP1A (FKBP prolyl isomerase 1A)
- MYH6 (myosin heavy chain 6)
- ZFPM1 (zinc finger protein, FOG family member 1)
- TPM1 (tropomyosin 1)
- MYL2 (myosin light chain 2)
- NOTCH1 (notch receptor 1)
- BMP2 (bone morphogenetic protein 2)
- S1PR1 (sphingosine-1-phosphate receptor 1)
- MYLK2 (myosin light chain kinase 2)
- ACTC1 (actin alpha cardiac muscle 1)
- TGFBR3 (transforming growth factor beta receptor 3)
- TCAP (titin-cap)
- BMP10 (bone morphogenetic protein 10)
- ISL1 (ISL LIM homeobox 1)
- TTR (transthyretin)
- MYBPC3 (myosin binding protein C3)
- TBX20 (T-box transcription factor 20)
- FGFR2 (fibroblast growth factor receptor 2)
- MYH7 (myosin heavy chain 7)
- NKX2-5 (NK2 homeobox 5)
- PKP2 (plakophilin 2)
- PROX1 (prospero homeobox 1)
- MYL3 (myosin light chain 3)

Link: http://amigo.geneontology.org/amigo/term/GO:0055008
